Organism: Homo sapiens
Source: KEA3, GTEx.coexp library
Content: genes co-expressed with the kinase across GTEx samples

Co-expressed genes (300):
AADAC, ABCA1, ABCB1, ABCC3, ADGRV1, AEBP2, AKAP7, AKR1B1, AKT1, ALAD, ALAS1, ALDH3A2, ALG14, ALKAL2, AMHR2, ANKFY1, ANKRA2, AOX1, API5, AS3MT, ASB4, ASPH, ATG5, ATL3, ATRX,
BABAM2, BDH2, BORCS7, BPNT2, BTBD8, C1QTNF1-AS1, C2CD2, C5orf24, C8orf33, CAB39L, CALD1, CASK, CC2D2A, CCN3, CD46, CDKN1C, CEP104, CERS2, CHST6, CIMIP2B, CLRN1, CNNM2, COBLL1, COMMD2, COMMD6,
COMT, CREBL2, CRTAP, CTDSP2, CTNNAL1, CTPS2, CTSA, CYB561A3, CYB5B, CYP11A1, CYP11B1, CYP17A1, CYP21A2, DDB1, DDR2, DENND2B, DHCR24, DHFR2, DIXDC1, DLG5, DPY19L4, DTD2, DUSP16, DYNC1I2, EFCAB14,
ELP1, ENAH, EPHX1, ERC1, ETAA1, EVI5, FADS2, FAM114A1, FAM13B, FAM13C, FBXL7, FBXO8, FBXO9, FDX1, FDXR, FERMT1, FOXN3, FRS2, FTO, FUBP3, GALM, GASK1B, GNAI1, GNG12, GNPTG,
GNS, GOLM1, GSTA1, GSTA3, GSTA4, GSTA5, H3-7, HDAC8, HDHD3, HFE, HOXA5, HS2ST1, HSD3B2, HTR2B, IARS2, IDH1, IFITM10, IPO8, IREB2, ITGA1, ITPR2, JADE3, JAZF1, KCNJ5, KCNK2,
KCNK3, KCNN2, KCNQ1, KCTD14, KCTD18, KCTD3, KDSR, KIAA1958, KIDINS220, KIF16B, KLHDC8B, KLHL4, LATS1, LDAH, LEPROT, LINC00887, LINC00940, LINC01502, LINC01778, LINC01797, LINC01798, LINC01807, LINC02691, LMBR1, LONP1,
LRCH2, LRRC58, LZTS2, MAP3K15, MAP3K5, MBNL2, MBTPS2, MC2R, MCFD2, MCOLN3, MEIS1, MEIS1-AS2, MFSD6, MGARP, MINAR1, MINDY3, MORC4, MRAP, MRPL49, MTRNR2L5, NBPF1, NCBP2L, NCKAP1, NFIA, NFYB,
NIPSNAP3A, NPC1, NR0B1, NR5A1, NUDT12, OSBP, OXR1, P3H2, PABPC5, PANK3, PAPSS2, PAQR5, PBX3, PCCA, PCDHGB7, PDGFC, PDGFD, PDZRN3, PEX3, PGM5, PGRMC1, PHACTR2, PLBD2, PLD1, PLEKHA5,
PLXNB3, PORCN, PPIAP46, PRDX3, PRLR, PSMD5, PTK2, PUM2, PYY2, RAB18, RAB22A, RAB31, RAB9A, RABL3, RARRES2, RARS2, RBBP7, RBBP9, RBM43, RDX, REEP3, RGN, RMDN2, RSF1, RTL8B,
SCARB1, SEMA6A, SEPTIN10, SERAC1, SERINC5, SGCE, SIRT1, SKIC3, SLC16A9, SLC23A2, SLC35F5, SLC37A2, SLC40A1, SLC47A1, SLC8B1, SMIM14, SNTB1, SOAT1, SPART, SPTSSA, SREBF1, SS18, STAR, SUGCT, SULT2A1,
TAS2R10, TAX1BP1, TBC1D8B, TBX3, TCF12, TLR3, TM7SF2, TM9SF3, TMEM106B, TMEM138, TMEM14C, TMEM150C, TMEM209, TMEM245, TMEM50A, TMEM64, TPD52L1, TRAPPC11, TRIM24, TRUB1, TSPAN12, TXNRD1, UBE2H, UBE2Q2, UBE2Q2P1,
UEVLD, UFL1, USP48, VAMP3, VAPA, VAT1, VSTM4, WASHC5, ZBED10P, ZNF112, ZNF219, ZNF260, ZNF275, ZNF280A, ZNF354C, ZNF449, ZNF491, ZNF503, ZNF503-AS2, ZNF568, ZNF616, ZNF626, ZNF836, ZSWIM5, ZZZ3

Kinase: ICK (ciliogenesis associated kinase 1)
